# BARHL2 (BarH like homeobox 2)

Organism: Homo sapiens
Source: ChEA3 tissue library, breast
Content: genes co-expressed with the factor in samples of this tissue

Co-expressed genes (300):
RP1-137F1.3, AC005014.5, FOXN4, AC092646.1, ZDHHC19, KLHDC8A, SLC16A1P1, GUCY2F, RP11-74M13.6, RP11-374I15.1, CROCCP1, RP11-286N22.8, KRTAP10-7, CRP, RP11-15J10.8, REG3A, CH17-333M13.1, OR4C12, TNIP2, RP11-670N15.2, KIRREL3, SPINK1, LRRTM3, FP325317.1, LCE1E,
CTD-3088G3.8, SETP21, RP4-657M3.2, SAPCD2P2, RPSAP62, RP11-326L9.2, RP1-19N1.1, HIPK4, ZNF490, OPALIN, SLC8A3, OTOP1, JMJD7, SPATA31D2P, RP11-552J9.12, USP17L27, USP17L28, USP17L29, USP17L30, CH507-236L23.2, CH507-338C24.2, IGKV1OR2-1, AC012454.4, PRLHR, RP11-548K12.3,
CCR9, DSCAML1, FAM182B, RP11-385N17.3, RABAC1, RP11-876N24.1, KRT84, NOS2P1, CSTP1, FERRY3, AC116050.1, RP1-31B8.1, TMEM247, FRMD1, RP11-126F18.2, RP11-15B24.3, HAND1, NUP210P2, RP11-452D2.2, PDE6C, VWC2, FAM231C, RP11-34H11.3, OTUD7A, RP13-580B18.1,
SPATA3, SLC34A1, KCNQ2, FAM110D, OR10G3, RP11-566K19.5, KRT18P15, CTF1, OR2W5, VGLL2, AHCYP4, RP11-64C12.9, GRID2, TEX46, LRRC14, CEACAMP3, RP11-368M16.5, RFKP1, OR9G9, OR6C3, GS1-388B5.5, TBC1D3P6, ATP2B3, POU5F1P2, RP11-359P18.8,
DNAJC19P2, OR13C6P, PIK3R5, KRTAP23-1, GEMIN2P1, IPPKP1, DUX4L12, TRMT112P7, EEF1DP8, COX11P1, ASCL5, AC092568.1, RP11-357G3.1, RP11-31H15.2, RP5-1053E7.3, H2ACP1, RP11-453D16.1, SLC22A2, MIOXP1, RP11-85L21.5, SLC47A1P1, RP11-260A9.1, OR7G1, AP000350.7, SRIP1,
ZFYVE9P2, RP11-5P18.11, RP11-793H13.10, RP11-73M18.11, OR1L8, CIMAP2, ABT1P1, AZIN2, FMO8P, RP11-468E2.6, AP000457.2, SNX18P27, RPS12P27, UBA52P5, CRIPTOP7, IGHVII-31-1, RP5-1025A1.2, DUX4, NPFF, RPSAP17, RP11-332G1.1, SH3RF3, ITGB7, RP11-645C24.4, CCKAR,
MTCO2P24, IGHVII-30-1, UBQLN4P1, RP11-261B23.1, MARK2P14, OR1M4P, THAP7, RP11-812E19.5, CDK2AP2P2, GGN, IGLV3-30, RYR1, RP3-407E4.4, RLBP1, CTD-2509G16.1, RP11-314A15.2, RPL14P5, PDX1, RPS2P28, NPM1P2, ANHX, LRRC37A7P, RP11-59K5.1, IFIT1P1, OR52P2P,
RPSAP64, PAWRP1, MTND1P26, CHCHD2P8, RHBDL3, RP11-677O4.4, TRBVB, RP11-218C23.1, H2AZP1, SYNE3, PGA4, RP11-438F14.10, HHIPL1, DIPK1C, SALL4P5, SMAD7, HCRTR1, OR5M12P, GS1-388B5.4, IGLCOR22-2, GJD3, MAF, CTC-431G16.3, KRT71, EEF1GP7,
TNP1, SPHKAP, ANKRD62, CDRT15P1, ZNF454, AC006499.3, WI2-2334D6.1, TREHP1, DRD5P1, Z84721.4, EIF4A3P1, AIPL1, IGHV3-30-2, LRTOMT, RP11-467D10.2, FAM86B3P, OR2S1P, RP11-379K17.2, PCDHA9, AC027612.4, SPMIP10, GOLGA6A, RP11-430H12.2, KRT18P29, RP13-34L8.7,
RP5-879K22.1, OR2G2, OR4A8, ULK4, PCDHA2, RP11-241I20.1, RP11-340I6.4, PSG7, OR2G6, LMAN1L, PGA3, RP11-382D8.5, BUB1B-PAK6, GLULP6, ZNF426, RP11-775L16.1, CTD-2206N4.4, PEX16, HTR6, DUOXA2, RP11-153M7.1, KLHL18, CEACAMP11, RSPO3, GALNTL6,
FRMPD1, RP11-707O23.5, BANF2, RP11-12A20.7, TRIM50, RP11-123G9.1, NELFA, PLA2G2C, GRIN3A, GFY, MUL1, MTCO1P51, TTLL2, AC105339.1, ANKRD54P1, IFNWP2, ATP6V0D1, LL0XNC01-116E7.1, DACT2, RPL35AP19, KCNJ9, NIPA2P5, MYH7, NRBF2P4, RADIL,
NANOS2, CH17-53B9.4, OR8I2, RP11-260N14.1, SKOR1, DNM1P34, CLK4, MYBBP1A, BTG1P1, CTD-2197M16.1, CUL1P1, CH17-248H7.3, DUSP5P2, CCDC163, ZNF169, ENTR1P2, ITLN2, ZNF554, RP11-810P12.1, HNRNPCL3, EPX, AVP, MTCO3P41, TRBV22-1, OR10A2
